Organism: Homo sapiens
Source: DisGeNET, all sources
Class: Neoplastic Process

Score 0.3 or more (3):
- TP53 (tumor protein p53)
- PRKAR1A (protein kinase cAMP-dependent type I regulatory subunit alpha)
- GNAI2 (G protein subunit alpha i2)

Score below 0.1, mostly text-mined (57):
CTNNB1 MIR483 ESR1 IGF2 IGF1 ABCB1 POMC RRM1 TBC1D9 SERPINA3 ACTG1 ACTG2 ALB AKR1B1 BCL2 CDKN2A GHRHR GIPR IGF1R IGFBP2 CXCL8 INHA KRT5 NGF PTK7
SST TNF TYMS CXCR4 CACNA1H PTTG1 FHL5 PCLAF MATR3 CITED2 NES ACOT7 PELP1 PDE11A GDE1 NDRG4 ADIPOR2 LIN28A ARMC5 JDP2 PCSK9 ACTBL2 MALAT1 MIR139 MIR184
MIR195 MIR200B MIR210 POTEKP MIR497 POTEM UCA1

Disease: Malignant neoplasm of adrenal cortex
UMLS: C0346402
